Organism: Homo sapiens
Source: Harmonizome dataset MiRTarBase microRNA Targets
Set type: microRNA
Association: target gene-microRNA associations from low-throughput or high-throughput microRNA targeting studies
Measurement: association by data aggregation

Genes (16):
ADGRL2 ARPC1A CDC25A COPS6 COPS8 DDOST EGLN3 EP400 GPS1 IL13 KDM5B PIK3C2A RRM1 SOCS1 TLR4 TNS3

Gene list: hsa-let-7i-5p
Link: http://mirtarbase.mbc.nctu.edu.tw/php/detail.php?mirtid=MIRT006373
